MP_CHROMOSOME_BREAKAGE
Mus musculus, MSigDB 2026.2.Mm, Mammalian Phenotype Ontology

chromosome instability in the form of increased frequency of spontaneous breakage with or without rearrangements

Exact source: MP:0004028

Members (62):
Ccp110 Rpa1 Sirt6 Hnrnpr Fanca Rev3l Xrcc5 Dis3 Mbd1 Mcm9 Fus Nhej1 Fanci Lig4 Hmgb1 Mcm8 Nbn Smc1a Recql4 Mre11a Dclre1c Cops5 Recql Mus81 Atr
Usp28 Npm1 Brip1 Fancg Trp53 Bub1b Pole4 Polq Chfr Slx1b Fancc Lrguk Mcm4 Abraxas1 Rnf8 Fen1 Tyr Anxa7 Uimc1 Atm Trp53bp1 Slx4 Rag1 Hus1 Mad2l1
Xrcc4 Pold3 Parp1 Neil2 Met Mdc1 Myc Mcph1 Parp2 Lats2 Usp1 Blm
